Organism: Mus musculus
Source: Gene Ontology annotations
Aspect: biological process
Evidence codes: IBA biological aspect of ancestor; IDA direct assay; IEA electronic annotation; IMP mutant phenotype; ISO sequence orthology; ISS sequence or structural similarity

Genes annotated directly (16):
- Mir135a-1 (microRNA 135a-1): acts upstream of or within, IDA (has input Rbfox2) PMID:32109384; IDA (occurs in heart; has input Rbfox2) PMID:32109384; IMP (has input Rbfox2) PMID:32109384
- Limd1 (LIM domains containing 1): involved in, ISS; IBA; IEA; ISO
- Mirlet7g (microRNA let7g): acts upstream of or within, IDA (has input Rbfox2) PMID:32109384; IDA (occurs in heart; has input Rbfox2) PMID:32109384; IMP (has input Rbfox2) PMID:32109384
- Zfp36 (zinc finger protein 36): involved in, IDA PMID:21278420
- Mir143 (microRNA 143): acts upstream of or within, IDA (has input Osbpl8) PMID:21441927
- Mir3960 (microRNA 3960): acts upstream of or within, IDA (occurs in stromal cell; has input Hoxa2) PMID:21324897
- Mir125a (microRNA 125a): acts upstream of or within, IDA (occurs in embryonic stem cell; has input Vsir) PMID:22751012
- Eif4g1 (eukaryotic translation initiation factor 4, gamma 1): involved in, ISO
- Mirlet7b (microRNA let7b): acts upstream of or within, IDA (occurs in heart; has input Rbfox2) PMID:32109384
- Wtip (WT1 interacting protein): involved in, ISS; IBA; IEA; ISO
- Mir9-1 (microRNA 9-1): acts upstream of or within, IDA (has input Rbfox2) PMID:32109384; IDA (occurs in heart; has input Rbfox2) PMID:32109384; IMP (has input Rbfox2) PMID:32109384
- Mir1247 (microRNA 1247): acts upstream of or within, ISO PMID:24014021
- Mir875 (microRNA 875): involved in, IDA (occurs in dental pulp; has input Pten) PMID:32188878
- Mir186 (microRNA 186): acts upstream of or within, IDA (occurs in heart; has input Rbfox2) PMID:32109384
- Trim71 (tripartite motif-containing 71): involved in, IMP PMID:22735451
- Ajuba (ajuba LIM protein): involved in, ISS; IBA; IEA; ISO

Genes annotated directly: acts upstream of positive effect, ISS; ISO (4):
- Ddx6 (DEAD-box helicase 6)
- Eif4e2 (eukaryotic translation initiation factor 4E member 2)
- Eif4enif1 (eukaryotic translation initiation factor 4E nuclear import factor 1)
- Tnrc6b (trinucleotide repeat containing 6b)

Genes annotated directly: involved in, ISS; IEA; ISO (7):
- Tnrc6a (trinucleotide repeat containing 6a)
- Rbm4 (RNA binding motif protein 4)
- Ago2 (argonaute RISC catalytic subunit 2)
- Ago1 (argonaute RISC catalytic subunit 1)
- Eif6 (eukaryotic translation initiation factor 6)
- Ago3 (argonaute RISC catalytic subunit 3)
- Ago4 (argonaute RISC catalytic subunit 4)

GO term: miRNA-mediated gene silencing by inhibition of translation
An RNA interference pathway in which microRNAs (miRNAs) block the translation of target mRNAs into proteins. Once incorporated into a RNA-induced silencing complex (RISC), a miRNA will typically mediate repression of translation if the miRNA imperfectly base-pairs with the 3' untranslated regions of target mRNAs.
Identifier: GO:0035278
Synonyms: down regulation of translation involved in gene silencing by miRNA; down-regulation of translation involved in gene silencing by miRNA; downregulation of translation involved in gene silencing by miRNA; gene silencing by miRNA, negative regulation of translation; miRNA mediated inhibition of translation; negative regulation of translation involved in gene silencing by microRNA
Parent terms: is a negative regulation of translation; is a miRNA-mediated post-transcriptional gene silencing
